# PMC8375304-Table 5.XLSX-Reactome up-regulated-Unnamed 45

Organism: Homo sapiens
Source: Enrichr library Rummagene signatures
Set type: gene sets mined from supplementary tables of open-access papers
Resource: https://rummagene.com/

Labelled up (13):
EIF3F HNRNPK MYH9 MYL12A MYL12B RPL13 RPL24 RPL26 RPL26L1 RPL28 RPL29 RPS29 VCAN

Study: PMC8375304
